PRDM5 (PR/SET domain 5)
Homo sapiens, ChEA3 tissue library, endocrine glands

Content: genes co-expressed with the factor in samples of this tissue

Co-expressed genes (300):
SLC24A1, AC006042.8, EFCAB6, SOX6, TPRXL, ALPK1, L3MBTL4, CFAP69, OPRM1, ATG2B, UBR2, MRTFB, BRD10, DZIP3, GPR18, RP11-484L7.2, KRT8P43, SNTN, RP11-1264N5.1, UBN2, LCLAT1, CYP1A2, DZANK1, ERVW-1, DNAH7,
CDHR3, PCDHA4, POC1B, KRIT1, B4GALNT2, TESPA1, CTD-3092A11.1, ADAM32, NPM1P30, USP17L6P, INO80C, SUCLG2P4, FBXO15, RNF138P1, EFHC1, TSEN2, RP11-176H8.1, RP11-597D13.7, SHPRH, RP3-507I15.1, DDHD1, SLC1A6, TMEFF2, SEPSECS, C12orf76,
TMCO5B, RPL21P23, SECISBP2, ZSCAN30, AC092155.1, RP1-102E24.1, RPL30P4, ZNF471, ACSBG1, HERC1, RPL13AP25, TSGA10, NFIA, ZNG1A, UBBP5, ZNF33B, PIBF1, RP11-147K6.1, ASAH2, N4BP2, AKR1B15, ZMYM6, AVL9, BAZ2B, GCC2,
RP11-641C17.4, MPPED2, AC005086.1, ASB7, PAX4, RP11-484D2.3, TIGD1, BLTP1, CCDC174, ICE2, ARID1B, ATP9B, ZNF253, ZNF480, PKIB, RP11-364B6.2, TCP11L2, AC074141.3, RP11-791G16.2, FCRL5, KRT18P31, AP002962.1, ZNF252P, VPS13D, HTRA4,
IBA57, CDH8, RPLP1P6, DOCK1, MBD5, AC124312.1, HMBS, DOCK5, VCF2, RP1-76C18.1, DICER1, NLRP8, AP000857.2, NUTF2P3, CHD6, YBX1P3, CCDC122, BMPR1A, RPL7P24, TRAPPC3L, ANKRD20A19P, ZNF589, CPLANE1, PATJ, PPIAP31,
CEP192, ATRX, CWF19L2, PEX1, SLFN12L, RP11-749H20.3, KLRD1, TNRC6B, PIK3C3, HOXB13, AC003989.4, RPL31P11, ZNF487, MAP2K4P1, MYO9A, NOL4, AC074121.4, ZNF501, N4BP2L2, GGNBP1, HIPK3, GCLC, KLHL34, FBXO34, HSD3BP4,
FAM106A, MTAP, FZD3, ZBTB20, NOPCHAP1, AC094019.4, SDHAP2, SRBD1, SLC2A5, USP48, CCNL2P1, KSR2, AC003989.3, UNC13C, RP11-124L9.2, CAPS2, CTD-2248H3.1, HINT2P1, RPL5P34, OPHN1, CTD-2036J7.1, RP11-402J6.3, VPS8, TUT4, ZNF559-ZNF177,
ANKRD7, LRRC74B, RP5-837J1.1, UTRN, MTRFR, EEF1A1P27, TASOR, RP11-255H23.2, CHD7, AC006994.1, RP11-1018J11.1, SYNE2, MORF4L1P5, NEGR1, ZNF37A, RP11-22B10.3, VWCE, RP11-79P5.10, ELOA2, CYP3A5, SLC33A1, RPS26P21, H3C4, ARHGAP28, NCOA2,
FRA10AC1, HECTD4, GIP, NBEAL1, SYTL2, RP11-289A15.1, ACTG1P21, CHURC1, RP11-173A6.2, HERC2P9, GAB1, AC008072.1, CUBN, ZC3HAV1L, TEX35, MTND1P21, FBXL4, RIMKLBP2, PRH1-PRR4, RP11-73E6.2, VPS13C, ELOBP1, SNRPGP18, SLC22A25, GPR22,
CFLAR, LIMCH1, RP3-405J10.2, VPREB3, AC004076.7, ZDHHC21, SACK1E, ART3, AC007040.11, ST6GALNAC1, USP34, SPTLC3, BCAS3, RPL21P9, RP11-114N19.5, HMGN2P25, RP11-466F5.6, KIAA0825, CYB5R5, TVP23C, FPGT-TNNI3K, BMP2K, RSPH9, ZNF827, NMUR1,
HMGB1P30, RP11-26H16.1, EPPIN, CCSER1, RP11-316K19.3, RP3-522P13.1, SMIM5, RP11-528A10.2, MYL6P4, TATDN2P1, RPL35AP31, RP11-591L14.1, TBCEL, DDX10P1, RPL31P1, ZNF546, EVI5, SLC17A4, MROH7, ENOSF1, DELEC1, AC024560.3, RPL27AP8, CTC-448F2.3, RPS7P3,
AC019129.1, RPL12P30, RP11-429P3.2, PTS, ZNF483, DNAJC28, AC004019.10, RABGAP1L, AC096949.1, RP11-709P2.1, CSRNP3, RPL21P106, PBRM1, TRMT9B, HECW2, SORBS1, CTD-2313D3.1, ZNF814, CTD-2213F21.1, MESTP1, PCM1, TRDMT1, LRP2, RP11-65E22.2, PMS1
